# NVP-CLR457

Organism: Homo sapiens
Source: DGIdb

Targets (4):
- PIK3CD (phosphatidylinositol-4,5-bisphosphate 3-kinase catalytic subunit delta): inhibitor; GuideToPharmacology
- PIK3CG (phosphatidylinositol-4,5-bisphosphate 3-kinase catalytic subunit gamma): inhibitor; GuideToPharmacology
- PIK3CA (phosphatidylinositol-4,5-bisphosphate 3-kinase catalytic subunit alpha): inhibitor; GuideToPharmacology
- PIK3CB (phosphatidylinositol-4,5-bisphosphate 3-kinase catalytic subunit beta): inhibitor; GuideToPharmacology
